Disease: paroxysmal nonkinesigenic dyskinesia 1
Species: Homo sapiens
Database: GenCC gene-disease validity submissions
Identifier: MONDO:0007326

Genes (2):
- PNKD (PNKD metallo-beta-lactamase domain containing): strong (autosomal dominant, Genomics England PanelApp); supportive (autosomal dominant, Orphanet)
- PRRT2 (proline rich transmembrane protein 2): supportive (autosomal dominant, Orphanet) PMID:22209761 PMID:22902309
